# HNF4A (hepatocyte nuclear factor 4 alpha)

Organism: Homo sapiens
Source: ChEA3 tissue library, ovary
Content: genes co-expressed with the factor in samples of this tissue

Co-expressed genes (300):
A1CF OIT3 AKR7A3 OTC HMGCS2 SLC39A5 AZGP1 UGT2B4 PRAP1 APOH SULT2A1 PKLR ASGR2 KNG1 SERPINA6 CYP2A6 ADH4 CYP8B1 ADH1C CYP4F2 GC BAAT FABP1 PAH CYP2C8
F2 SERPINC1 PON1 SERPINA4 ALDOB CYP2C9 CFHR1 APOA2 SERPINA7 TTC38 PROC APOC3 ITIH3 TTR F10 TF APOB CYP3A4 PLG HPR HSD17B6 SLC2A2 AHSG FGA APCS
SLC10A1 ADH1A FGG ALB ADH1B ACOX2 SLC38A3 MBL2 AGT TAT C2orf72 KHK SLC6A1 ASGR1 ADH6 MAT1A F9 C8G AMBP CRYL1 VTN SLCO1B1 HPX ORM2 BHMT
CD5L APOC4-APOC2 ORM1 CFHR2 APOC1 ITIH1 UPB1 FTCD ITIH4 HABP2 SERPINF2 C8A TFR2 HPD PGLYRP2 CYP2E1 GLYCTK AGMAT CPB2 CFHR5 APOA5 ANG A1BG CYP27A1 FMO3
HGFAC ALDH1L1 C4BPA APOF PON3 CLEC4G UGT1A4 FGL1 SERPINA11 DPYS C8B APOC1P1 G6PC1 ARG1 FGB SLC22A1 GDF2 REEP6 NPC1L1 KLKB1 UGT1A1 ANGPTL3 SLC13A5 MASP2 TMEM176A
HAAO ALDH2 AFM ACSM5 HSD17B13 ALDH4A1 CDHR5 CES2 SERPINA1 ITIH2 GJB1 TMPRSS6 SORD F7 UROC1 DNASE1L3 FCN2 AGXT SLC27A5 FOXA3 SERPINA3 CYP4A11 HAMP AKR1C4 HAO1
F12 INHBC RORC COLEC11 SLC25A47 TST CFHR4 RBP4 APOA1 MOGAT2 C3P1 MST1P2 RNF128 CHDH APOM IYD SERTM2 RDH16 HJV EPHX2 RP4-608O15.3 TTPA AKR7L TMEM82 TMEM176B
INS-IGF2 FETUB GPD1 SLC25A20 CDO1 GLYATL1 UGT1A9 SLC30A10 CYB5A F13B ANGPTL6 ABAT CFHR3 CCL15-CCL14 UGT2B15 MTTP ABCC6 UGT2B10 GPLD1 ENPP7 APOC2 MTND4P20 KANK1 SARDH IGFALS
F11 SHBG GCGR HYAL1 SLC38A4 SLC22A7 NR1I3 C6 PLA2G12B DMGDH DBH CYP1A2 SERPINA10 SAA4 GLYAT GLS2 CIDEB SLC28A1 TM4SF5 ABCG5 NR1H4 BHMT2 ABCB4 STARD10 CYP4F3
LECT2 NR1I2 RP11-162P23.2 ABCB11 LDHD PRODH2 PZP PPARA PIPOX ACSM2B ABCG8 CPN1 TTC36 GDF7 RP5-966M1.6 ACY3 CYP3A7 GBP7 EHHADH RBP5 GPT FMO5 LBP ACSM2A LGALS4
PCK1 ASPDH MASP1 CPN2 CYP2D6 TM4SF4 CH507-152C13.3 C9 AL135787.1 GSTA2 ECHDC2 CHRNA4 MLXIPL C5 CLRN3 MARCO RGN ACADS FCGRT AKR1D1 SLC17A2 DDC GHR RP1-209B9.2 LCAT
CETP ARSL LIPC CCND2P1 SLCO2B1 RP11-903H12.5 SLC43A1 APOE GCKR SLC27A2 SEC14L4 HDHD3 MT1G CCL14 AMDHD1 GLTPD2 STBD1 SERPIND1 ADRA1A ALDH8A1 MST1L ACAA1 ASL HRG KLF15
